# regulation of neutrophil activation

Organism: Rattus norvegicus
Source: Gene Ontology annotations
Aspect: biological process
Evidence codes: IEA electronic annotation; ISO sequence orthology; ISS sequence or structural similarity

Any process that modulates the frequency, rate or extent of neutrophil activation.

Genes annotated directly (1):
- Pla2g2a (phospholipase A2 group IIA): involved in, ISS; IEA; ISO

Further genes annotated to more specific terms (8):
- Plpp6 (phospholipid phosphatase 6)
- Ptpn11 (protein tyrosine phosphatase, non-receptor type 11)
- Ptpn6 (protein tyrosine phosphatase, non-receptor type 6)
- Grn (granulin precursor)
- Src (SRC proto-oncogene, non-receptor tyrosine kinase)
- Tnf (tumor necrosis factor)
- Cd300a (Cd300a molecule)
- Clec12a (C-type lectin domain family 12, member A)

Identifier: GO:1902563
Parent terms: is a regulation of leukocyte activation
Regulates: regulates neutrophil activation
Child terms with annotated genes: negative regulation of neutrophil activation (6); positive regulation of neutrophil activation (2)
